Organism: Candida dubliniensis CD36
Source: Gene Ontology annotations
Aspect: biological process
Evidence codes: IEA electronic annotation

Genes annotated directly (2):
- CD36_33310 (uncharacterized protein): acts upstream of or within, IEA
- CD36_15750 (uncharacterized protein): acts upstream of or within, IEA

Further genes annotated to more specific terms (4):
CD36_07110, YFH1, ISU1, CD36_15270

GO term: iron-sulfur cluster assembly
The incorporation of iron and exogenous sulfur into a metallo-sulfur cluster.
Identifier: GO:0016226
Synonyms: iron-sulphur cluster assembly
Parent terms: is a metallo-sulfur cluster assembly
Child terms with annotated genes: iron incorporation into metallo-sulfur cluster (1); [2Fe-2S] cluster assembly (3)
